positive regulation of sclerotome development
Bos taurus, Gene Ontology annotations

Any process that increases the rate, frequency, or extent of the progression of the sclerotome over time, from its initial formation to the mature structure. The sclerotome is the portion of the somite that will give rise to a vertebra.

Identifier: GO:0061189
Parent terms: is a positive regulation of developmental process; is a regulation of sclerotome development
Regulates: positively regulates sclerotome development
Aspect: biological process
Evidence codes: IEA electronic annotation

Genes annotated directly (1):
- SHH (sonic hedgehog signaling molecule): involved in, IEA
